Relations of Homo sapiens SLC31A2 in curated interaction databases, through Pathway Commons

SLC31A2 interacts with ABHD16A (BioGRID) [PMID 33961781]; ACP2 (BioGRID) [PMID 33961781]; AGPAT3 (BioGRID) [PMID 33961781]; ATP9B (BioGRID) [PMID 33961781]; BNIP3 (IntAct/BioGRID) [PMID 32296183]; CAV1 (BioGRID) [PMID 33961781]; CDS2 (BioGRID) [PMID 33961781]; ENDOD1 (BioGRID) [PMID 33961781]; ERMP1 (BioGRID) [PMID 33961781]; F2RL1 (IntAct/BioGRID) [PMID 28298427]; GLP1R (BioGRID) [PMID 23864651]; GPR35 (IntAct/BioGRID) [PMID 28298427]; H1-1 (BioGRID) [PMID 33961781]; HTR2B (IntAct/BioGRID) [PMID 28298427]; IFITM3 (BioGRID) [PMID 33961781]; MT-ND1 (BioGRID) [PMID 33961781]; OPRL1 (IntAct/BioGRID) [PMID 28298427]; PLSCR1 (BioGRID) [PMID 33961781]; PTRH2 (BioGRID) [PMID 33961781]; RAMP1 (BioGRID) [PMID 14722252]; RAMP2 (BioGRID) [PMID 14722252]; RAMP3 (BioGRID) [PMID 14722252]; REEP5 (BioGRID) [PMID 33961781]; SIGMAR1 (BioGRID) [PMID 33961781]; SLC1A1 (BioGRID) [PMID 33961781].
SLC31A2 interacts with SLC20A2 (BioGRID) [PMID 33961781]; SLC26A2 (BioGRID) [PMID 33961781]; SLC31A1 (BioGRID) [PMID 33961781]; SLC44A1 (BioGRID) [PMID 33961781]; SLC6A8 (BioGRID) [PMID 33961781]; SLC7A3 (BioGRID) [PMID 33961781]; SLC9A6 (BioGRID) [PMID 33961781]; VKORC1 (BioGRID) [PMID 21103663].